Signature: Lymphoma_Cassinelli09_33genes
Species: Homo sapiens
Database: GeneSigDB
Description: Table 3a Thirty-three up-regulated probes in KMS11 upon 24h RPI-1-treatment  ordered by gene name
Tissue: Lymphoma
Study organism: Human
Platform: affy_U133A
Source paper: PMID 19555670, Table3a1

Genes (23):
ATF3, CDKN1C, CLDN15, DUSP10, EIF1, GSDMB, H2AC19, H2AC6, H2AC7, H3C10, H3C4, H3C8, JUN, JUND, KLF4, MARCKS, PPP1R15A, RGS1, RGS2, SAT1, SQSTM1, SYT11, THEMIS2
